# calcium:proton antiporter activity

Organism: Bos taurus
Source: Gene Ontology annotations
Aspect: molecular function
Evidence codes: IBA biological aspect of ancestor; IEA electronic annotation; ISS sequence or structural similarity

Enables the transfer of a solute or solutes from one side of a membrane to the other according to the reaction: Ca2+(in) + H+(out) = Ca2+(out) + H+(in).

Genes annotated directly (1):
- LETM1 (leucine zipper and EF-hand containing transmembrane protein 1): enables, IBA; IEA; ISS

Identifier: GO:0015369
Synonyms: calcium:hydrogen antiporter activity
Parent terms: is a calcium:monoatomic cation antiporter activity; is a metal cation:proton antiporter activity
